Organism: Mus musculus
Source: miEAA, MNDR mature

microRNAs (112):
mmu-miR-222-3p, mmu-miR-194-5p, mmu-miR-376b-3p, mmu-miR-29a-3p, mmu-miR-92a-3p, mmu-let-7d-5p, mmu-miR-30e-5p, mmu-miR-203-3p, mmu-miR-29c-3p, mmu-miR-106b-5p, mmu-miR-598-3p, mmu-miR-140-5p, mmu-miR-16-5p, mmu-miR-23b-3p, mmu-miR-101b-3p, mmu-miR-449c-5p, mmu-miR-18a-5p, mmu-miR-338-3p, mmu-miR-15b-5p, mmu-miR-103-3p, mmu-miR-381-3p, mmu-miR-33-5p, mmu-miR-23a-3p, mmu-miR-101a-3p, mmu-miR-141-3p,
mmu-miR-126a-5p, mmu-miR-107-3p, mmu-miR-99b-5p, mmu-miR-431-5p, mmu-miR-146b-5p, mmu-miR-181c-5p, mmu-miR-133b-3p, mmu-let-7e-5p, mmu-miR-20a-5p, mmu-miR-433-3p, mmu-miR-328-3p, mmu-miR-128-3p, mmu-miR-488-3p, mmu-miR-19b-3p, mmu-miR-27b-3p, mmu-miR-146a-5p, mmu-miR-301a-3p, mmu-miR-485-3p, mmu-miR-212-3p, mmu-miR-1967, mmu-miR-106a-5p, mmu-miR-763, mmu-miR-484, mmu-miR-337-3p, mmu-miR-27b-5p,
mmu-miR-193b-3p, mmu-miR-132-3p, mmu-miR-666-3p, mmu-let-7f-5p, mmu-miR-155-5p, mmu-miR-485-5p, mmu-miR-27a-3p, mmu-miR-30a-5p, mmu-miR-326-3p, mmu-miR-451a, mmu-miR-31-5p, mmu-miR-98-5p, mmu-miR-19a-3p, mmu-miR-125a-5p, mmu-miR-200c-3p, mmu-let-7c-5p, mmu-miR-221-3p, mmu-miR-340-3p, mmu-miR-144-3p, mmu-miR-93-5p, mmu-miR-298-5p, mmu-miR-25-3p, mmu-miR-29b-3p, mmu-miR-346-5p, mmu-let-7a-5p,
mmu-miR-489-3p, mmu-miR-466j, mmu-miR-18b-5p, mmu-let-7g-5p, mmu-miR-26a-5p, mmu-miR-320-3p, mmu-miR-17-5p, mmu-miR-27a-5p, mmu-miR-455-5p, mmu-miR-195a-5p, mmu-miR-873a-5p, mmu-miR-21a-5p, mmu-miR-449b, mmu-let-7i-5p, mmu-miR-762, mmu-miR-181a-1-3p, mmu-miR-151-3p, mmu-miR-24-3p, mmu-miR-342-3p, mmu-miR-134-5p, mmu-miR-652-3p, mmu-miR-20b-5p, mmu-miR-124-3p, mmu-miR-409-3p, mmu-let-7b-5p,
mmu-miR-181a-5p, mmu-miR-409-5p, mmu-miR-105, mmu-miR-135b-5p, mmu-miR-15a-5p, mmu-miR-142a-3p, mmu-miR-22-3p, mmu-miR-181d-5p, mmu-miR-145a-5p, mmu-miR-466e-3p, mmu-miR-9-3p, mmu-miR-706

microRNA set: Encephalomyelitis, Autoimmune, Experimental
